# Rho GTPase-activating protein domain

Organism: Homo sapiens
Source: Harmonizome dataset InterPro Predicted Protein Domain Annotations
Set type: protein domain
Association: protein-protein domain associations by sequence similarity to domain signatures
Measurement: association by computational motif search

Genes (64):
- ARAP1 (ArfGAP with RhoGAP domain, ankyrin repeat and PH domain 1)
- SRGAP1 (SLIT-ROBO Rho GTPase activating protein 1)
- SRGAP3 (SLIT-ROBO Rho GTPase activating protein 3)
- RACGAP1 (Rac GTPase activating protein 1)
- PIK3R1 (phosphoinositide-3-kinase regulatory subunit 1)
- ARHGAP22 (Rho GTPase activating protein 22)
- ARHGAP6 (Rho GTPase activating protein 6)
- ARHGAP39 (Rho GTPase activating protein 39)
- ARHGAP27 (Rho GTPase activating protein 27)
- CHN1 (chimerin 1)
- ARHGAP12 (Rho GTPase activating protein 12)
- ARHGAP11A (Rho GTPase activating protein 11A)
- STARD13 (StAR related lipid transfer domain containing 13)
- SRGAP2 (SLIT-ROBO Rho GTPase activating protein 2)
- SYDE2 (synapse defective Rho GTPase homolog 2)
- ARHGAP33 (Rho GTPase activating protein 33)
- ABR (ABR activator of RhoGEF and GTPase)
- ARAP2 (ArfGAP with RhoGAP domain, ankyrin repeat and PH domain 2)
- SH3BP1 (SH3 domain binding protein 1)
- ARHGAP35 (Rho GTPase activating protein 35)
- ARHGAP21 (Rho GTPase activating protein 21)
- ARHGAP8 (Rho GTPase activating protein 8)
- DEPDC1 (DEP domain containing 1)
- INPP5B (inositol polyphosphate-5-phosphatase B)
- ARHGAP4 (Rho GTPase activating protein 4)
- ARHGAP10 (Rho GTPase activating protein 10)
- ARHGAP25 (Rho GTPase activating protein 25)
- OCRL (OCRL inositol polyphosphate-5-phosphatase)
- ARHGAP1 (Rho GTPase activating protein 1)
- ARHGAP29 (Rho GTPase activating protein 29)
- ARHGAP36 (Rho GTPase activating protein 36)
- DLC1 (DLC1 Rho GTPase activating protein)
- FAM13B (family with sequence similarity 13 member B)
- MYO9B (myosin IXB)
- PIK3R2 (phosphoinositide-3-kinase regulatory subunit 2)
- ARHGAP11B (Rho GTPase activating protein 11B)
- ARHGAP44 (Rho GTPase activating protein 44)
- GMIP (GEM interacting protein)
- SYDE1 (synapse defective Rho GTPase activating protein 1)
- FAM13A (family with sequence similarity 13 member A)
- ARHGAP30 (Rho GTPase activating protein 30)
- ARHGAP42 (Rho GTPase activating protein 42)
- TAGAP (T cell activation RhoGTPase activating protein)
- RALBP1 (ralA binding protein 1)
- ARHGAP45 (Rho GTPase activating protein 45)
- ARHGAP15 (Rho GTPase activating protein 15)
- OPHN1 (oligophrenin 1)
- ARHGAP9 (Rho GTPase activating protein 9)
- ARHGAP24 (Rho GTPase activating protein 24)
- ARHGAP20 (Rho GTPase activating protein 20)
- CHN2 (chimerin 2)
- ARHGAP32 (Rho GTPase activating protein 32)
- MYO9A (myosin IXA)
- ARHGAP19 (Rho GTPase activating protein 19)
- ARHGAP17 (Rho GTPase activating protein 17)
- ARAP3 (ArfGAP with RhoGAP domain, ankyrin repeat and PH domain 3)
- ARHGAP31 (Rho GTPase activating protein 31)
- ARHGAP23 (Rho GTPase activating protein 23)
- STARD8 (StAR related lipid transfer domain containing 8)
- BCR (BCR activator of RhoGEF and GTPase)
- DEPDC1B (DEP domain containing 1B)
- ARHGAP26 (Rho GTPase activating protein 26)
- ARHGAP18 (Rho GTPase activating protein 18)
- ARHGAP5 (Rho GTPase activating protein 5)

Link: https://www.ebi.ac.uk/interpro/entry/IPR000198
